TG(20:3(5Z,8Z,11Z)/18:4(6Z,9Z,12Z,15Z)/20:5(5Z,8Z,11Z,14Z,17Z))
Homo sapiens, Harmonizome dataset HMDB Metabolites of Enzymes

Link: http://www.hmdb.ca/metabolites/HMDB51315
Set type: metabolite
Association: protein-metabolite associations by manual literature curation
Measurement: association by literature curation

Genes (34):
APOA1 APOA4 APOA5 APOB APOC3 APOE CD36 CEL CES1 CETP CPT1A CPT1B CPT2 DGAT1 DGAT2 LIPA LIPC LIPE LIPF LIPG LPL MGLL MOGAT1 MOGAT2 MOGAT3
MTTP P4HB PLB1 PNLIP PNLIPRP1 PNLIPRP2 PNPLA3 PNPLA4 SLC27A1
